# Human TMEV-like cardiovirus protein 3D

Organism: Homo sapiens
Source: Enrichr library Virus-Host PPI P-HIPSTer 2020
Set type: human proteins that interact, or are predicted to interact, with a virus or viral protein
Resource: http://phipster.org/

Genes (14):
- ADRB3 (adrenoceptor beta 3)
- DHX9 (DExH-box helicase 9)
- GRB2 (growth factor receptor bound protein 2)
- KISS1R (KISS1 receptor)
- PDCD6IP (programmed cell death 6 interacting protein)
- SDHD (succinate dehydrogenase complex subunit D)
- SFN (stratifin)
- SKP1 (S-phase kinase associated protein 1)
- YWHAB (tyrosine 3-monooxygenase/tryptophan 5-monooxygenase activation protein beta)
- YWHAE (tyrosine 3-monooxygenase/tryptophan 5-monooxygenase activation protein epsilon)
- YWHAG (tyrosine 3-monooxygenase/tryptophan 5-monooxygenase activation protein gamma)
- YWHAH (tyrosine 3-monooxygenase/tryptophan 5-monooxygenase activation protein eta)
- YWHAQ (tyrosine 3-monooxygenase/tryptophan 5-monooxygenase activation protein theta)
- YWHAZ (tyrosine 3-monooxygenase/tryptophan 5-monooxygenase activation protein zeta)
